Organism: Xenopus tropicalis
Source: Gene Ontology annotations
Aspect: molecular function
Evidence codes: IBA biological aspect of ancestor; IEA electronic annotation

Genes annotated directly (5):
- aldh9a1: enables, IEA
- aldh3a2: enables, IEA; IBA
- aldh2: enables, IEA; IBA
- aldh1b1: enables, IEA; IBA
- aldh7a1: enables, IEA

Genes annotated directly: enables, IBA (7):
aldh16a1, aldh1a2, aldh1a3, aldh1l1, aldh1l2, aldh3b1, aldh3b4

Further genes annotated to more specific terms (4):
aldh1a1, aldh4a1, aldh5a1, aldh8a1

GO term: aldehyde dehydrogenase (NAD+) activity
Catalysis of the reaction: an aldehyde + H2O + NAD+ = a carboxylate + 2 H+ + NADH.
Identifier: GO:0004029
Parent terms: is a aldehyde dehydrogenase [NAD(P)+] activity
Child terms with annotated genes: retinal dehydrogenase (NAD+) activity (4); L-glutamate gamma-semialdehyde dehydrogenase (NAD+) activity (1); succinate-semialdehyde dehydrogenase (NAD+) activity (1); betaine-aldehyde dehydrogenase (NAD+) activity (1); benzaldehyde dehydrogenase (NAD+) activity (1); aminobutyraldehyde dehydrogenase (NAD+) activity (1); aminomuconate-semialdehyde dehydrogenase (NAD+) activity (1); 4-trimethylammoniobutyraldehyde dehydrogenase (NAD+) activity (1); farnesal dehydrogenase (NAD+) activity (1)
